Organism: Homo sapiens
Source: Rat Genome Database disease ontology annotations
Evidence codes: IEP expression pattern; ISO sequence orthology

Genes annotated directly (2):
- OLIG2 (oligodendrocyte transcription factor 2): ISO PMID:25773181
- IL4 (interleukin 4): treatment, IEP PMID:26732352

Further genes annotated to more specific terms (1):
- CCL11 (C-C motif chemokine ligand 11)

Disease: toxocariasis
A parasitic helminthiasis infectious disease that involves zoonotic infection of humans by the larvae of Toxocara canis or Toxocara cati. The larvae invade multiple tissues like liver, heart, lungs, brain, muscle and eyes causing various symptoms including fever, anorexia, weight loss, cough, wheezing, rashes, hepatosplenomegaly, hypereosinophilia and ophthalmologic lesions.
Identifier: DOID:9790
Synonyms: infection by toxascaris; toxocara infection; toxocariases; visceral larva migrans; visceral larva migrans syndrome
Parent terms: is a heart disease; is a liver disease; is a eye disease; is a muscle tissue disease; is a lung disease; is a Ascaridida Infections; is a Larva Migrans; is a Animal Helminthiasis; is a brain disease
Child terms with annotated genes: Toxocara Canis Infection (Canine Roundworms) (1)
